regulation of phosphatidylinositol dephosphorylation
Candida albicans SC5314, Gene Ontology annotations

Any process that modulates the frequency, rate or extent of the chemical reaction involving the removal of one or more phosphate groups from a phosphatidylinositol.

Identifier: GO:0060304
Synonyms: regulation of phosphoinositide dephosphorylation
Parent terms: is a regulation of dephosphorylation; is a regulation of macromolecule metabolic process; is a regulation of phospholipid metabolic process
Regulates: regulates phosphatidylinositol dephosphorylation
Aspect: biological process
Evidence codes: IMP mutant phenotype

Genes annotated directly (1):
- SUR7 (Sur7p): acts upstream of or within, IMP PMID:38776129
